# increased luteinizing hormone level

Organism: Mus musculus
Source: Mouse Genome Informatics, Mammalian Phenotype annotations of single-gene genotypes

higher than normal levels of LH

Genes whose perturbation gives this phenotype (7):
- Esr1 (estrogen receptor 1 (alpha)): Esr1<tm3.1Ksk>/Esr1<tm3.1Ksk> PMID:21873215
- Fshr (follicle stimulating hormone receptor): Fshr<tm1Saco>/Fshr<tm1Saco> PMID:11459817
- Gnrhr (gonadotropin releasing hormone receptor): Gnrhr<tm2.1(GNRHR)Djb>/Gnrhr<tm2.1(GNRHR)Djb> PMID:34939930
- Hsd17b1 (hydroxysteroid (17-beta) dehydrogenase 1): Hsd17b1<tm1(KOMP)Vlcg>/Hsd17b1<tm1(KOMP)Vlcg> PMID:26018678
- Mirc33: Mirc33<em1Smoc>/Mirc33<em1Smoc> PMID:34135859
- Npffr1 (neuropeptide FF receptor 1): Npffr1<tm1Lex>/Npffr1<tm1Lex> PMID:24823392
- Nupr1 (nuclear protein transcription regulator 1): Nupr1<tm1Jlio>/Nupr1<tm1Jlio> PMID:18495683

Further genes annotated to more specific terms (33):
- Mrc1 (mannose receptor, C type 1)
- Npc1 (NPC intracellular cholesterol transporter 1)
- Trim37 (tripartite motif-containing 37)
- Tmco1 (transmembrane and coiled-coil domains 1)
- Pcyt1b (phosphate cytidylyltransferase 1, choline, beta isoform)
- Agpat1 (1-acylglycerol-3-phosphate O-acyltransferase 1)
- Nos1 (nitric oxide synthase 1, neuronal)
- Gdf9 (growth differentiation factor 9)
- Vdr (vitamin D (1,25-dihydroxyvitamin D3) receptor)
- Kit (Kit proto-oncogene receptor tyrosine kinase)
- Ar (androgen receptor)
- Hsd17b3 (hydroxysteroid (17-beta) dehydrogenase 3)
- Gabbr1 (gamma-aminobutyric acid type B receptor subunit 1)
- Mkrn3 (makorin, ring finger protein, 3)
- Ptgs2 (prostaglandin-endoperoxide synthase 2)
- Fancf (Fanconi anemia, complementation group F)
- Csnk1g2 (casein kinase 1, gamma 2)
- Mir505 (microRNA 505)
- Esr2 (estrogen receptor 2 (beta))
- Usp26 (ubiquitin specific peptidase 26)
- Foxo3 (forkhead box O3)
- Fshb (follicle stimulating hormone beta)
- Cyp19a1 (cytochrome P450, family 19, subfamily a, polypeptide 1)
- Chst8 (carbohydrate sulfotransferase 8)
- Prl3c1 (prolactin family 3, subfamily c, member 1)
- Gnrh1 (gonadotropin releasing hormone 1)
- Zglp1 (zinc finger, GATA-like protein 1)
- Afp (alpha fetoprotein)
- Adra1b (adrenergic receptor, alpha 1b)
- Dhh (desert hedgehog)
- repro19
- Lhcgr (luteinizing hormone/choriogonadotropin receptor)
- Bmyc (brain expressed myelocytomatosis oncogene)

Identifier: MP:0005133
Synonyms: increased luteinising hormone level
Parent terms: is a abnormal luteinizing hormone level; is a increased pituitary hormone level
Child terms with annotated genes: increased circulating luteinizing hormone level (36)
